some die during embryonic stage (part 4 of 4)
Drosophila melanogaster, FlyBase phenotype annotations (phenotypic class, or the anatomical structure affected)

A phenotype of a population that is the death of a significant proportion of animals in that population during the embryonic stage.

Identifier: FBcv:0002041
Parent terms: is a increased mortality during development
Child terms with annotated genes: majority die during embryonic stage (1180)
Aspect: phenotypic class

Genes whose perturbation gives this phenotype, continued:
- sesB: sesB<G0386> (recessive)
- sev: sev<S11.Tag:MYC> (partially) PMID:9883586
- sgg: sgg<M11> (maternal effect, recessive) PMID:17179138; sgg<M11> (rescuable maternal effect) PMID:1335365; sgg<M11> PMID:1644220; 3 more
- sgl: sgl<08310> (rescuable maternal effect) PMID:8978055
- shd: shd<3> PMID:14610274; shd<2> PMID:14610274; shd<1>; 2 more
- shf: shf<919> PMID:28305413
- shg (shotgun): shg<unspecified> (recessive); shg<R14a> (recessive) PMID:8598295; shg<J2B2> PMID:8598295; 13 more
- shi: shi<1> (heat sensitive) PMID:2108067
- shn: shn<04738> (recessive) PMID:8978055; shn<unspecified> (recessive); shn<k04412> (recessive) PMID:7789767; 7 more
- shot: shot<V167> (recessive) PMID:9755209; shot<HG25> (recessive) PMID:9832556; shot<SF20> (recessive) PMID:9832556; 3 more
- shrb: shrb<4> PMID:16713958
- shy: shy<RU> (recessive, maternal effect, recessive) PMID:2492966
- sic: sic<unspecified> (recessive, maternal effect, recessive); sic<4> (recessive, maternal effect, recessive, cold sensitive); sic<3> (recessive, maternal effect, recessive, cold sensitive); 2 more
- sie: sie<2> (recessive, maternal effect, recessive) PMID:2492966; sie<3> (semidominant) PMID:2492966; sie<1> (recessive, maternal effect, recessive) PMID:2492966
- sim: sim<S103403> (recessive) PMID:9409832; sim<S089914a> (recessive) PMID:9409832; sim<S111110c> (recessive) PMID:9409832; 17 more
- Sin3A: Sin3A<ex4> (recessive) PMID:9799435
- sisA: sisA<1> (female) PMID:1782877
- Six4: Six4<289> (recessive) PMID:11470409
- skd: skd<pap-1> (recessive) PMID:11090137; skd<pap-53> (recessive) PMID:11090137
- sktl: sktl<Δ20> (recessive) PMID:9832529; sktl<k07505> (recessive) PMID:7789767; sktl<k12405> (recessive) PMID:7789767; 1 more
- sky: sky<1> (recessive) PMID:21458671
- slbo: slbo<ry8ex22> (recessive) PMID:1459454; slbo<e7b> (recessive) PMID:1459454
- slf: slf<2L-199-7> (recessive); slf<unspecified> (recessive)
- sli: sli<unspecified> (recessive)
- slip: slip<1> (recessive, maternal effect, recessive) PMID:2492966
- slmb: slmb<05415> (recessive) PMID:9693144; slmb<00295> (recessive) PMID:9693144; slmb<e4-1> (recessive) PMID:9693144
- slp1 (sloppy paired 1): slp1<Δ41E> PMID:1317319; slp1<3> PMID:1317319; slp1<Δ34B> PMID:1317319; 5 more
- slp2: slp2<Δ34B> PMID:1317319
- slpr: slpr<BS06> (rescuable maternal effect) PMID:16888342; slpr<3P5> (recessive) PMID:16888342; slpr<921> (recessive) PMID:16888342; 1 more
- sls: sls<B170> (recessive) PMID:10934048; sls<B173> (recessive) PMID:10934048; sls<B68> (recessive) PMID:10934048; 5 more
- SmD3: SmD3<k11803> (recessive) PMID:8878684; SmD3<k11803> (recessive) PMID:12072471; SmD3<k11803> (recessive) PMID:7789767; 6 more
- smg: smg<1> (recessive, maternal effect, recessive) PMID:10488336
- smo: smo<unspecified> (recessive)
- sn: sn<unspecified> (recessive, maternal effect, recessive) PMID:405273
- sna: sna<4> (recessive) PMID:2123463; sna<unspecified> (recessive) PMID:2123463; sna<18> (recessive) PMID:2123463; 8 more
- snama: snama<PX1> (recessive) PMID:16547096; snama<rQ313> (recessive) PMID:16547096
- snf (sans fille): snf<J210> (recessive) PMID:8878676; snf<J210> (recessive) PMID:7926776
- snk: snk<3R-235-15> (non-rescuable maternal effect, recessive); snk<3R-259-33> (non-rescuable maternal effect, recessive)
- sno: sno<EF531> (recessive) PMID:8287794
- snRNA:U1:82Eb: snRNA:U1:82Eb<Δ> PMID:37917726
- snRNA:U1:95Ca: snRNA:U1:95Ca<Δ> PMID:37917726
- snRNA:U1:95Cb: snRNA:U1:95Cb<Δ> PMID:37917726
- snRNP-U1-70K: snRNP-U1-70K<ON35> (recessive) PMID:15611175; snRNP-U1-70K<02107> (recessive) PMID:15611175
- sns: sns<16> (recessive) PMID:7671823; sns<6> (recessive) PMID:7671823; sns<13> (recessive) PMID:7671823; 12 more
- so (sine oculis): so<8> (recessive) PMID:7910468; so<3> (recessive) PMID:7910468; so<3> (recessive) PMID:16125693
- soba: soba<1>
- sog: sog<7> (recessive) PMID:8608920; sog<3> (recessive); sog<P1> (recessive) PMID:7958919; 3 more
- Sos: Sos<x122> (recessive) PMID:1846090; Sos<2L-160-32> (maternal effect, recessive); Sos<2L-374-8> (maternal effect, recessive)
- SoxN: SoxN<NC14> PMID:17267442
- spd-2: spd-2<G20143> (recessive) PMID:17919907
- spdo: spdo<G104> PMID:9550717; spdo<H7> PMID:9550717; spdo<S097002b> (recessive) PMID:9409832; 1 more
- spg: spg<383> (recessive, maternal effect, recessive) PMID:1447298; spg<4> (recessive, maternal effect, recessive) PMID:1447298; spg<335> (recessive, maternal effect, recessive) PMID:1447298; 6 more
- spi: spi<37Fa-2>; spi<37Fa-3>; spi<2> PMID:9845371; 2 more
- spin: spin<k02511> (recessive) PMID:7789767
- spir: spir<2L-216-18> (non-rescuable maternal effect, recessive); spir<2L-210-2> (non-rescuable maternal effect, recessive); spir<2L-133-31> (non-rescuable maternal effect, recessive); 4 more
- spn-E (spindle E): spn-E<hls-Δ125> (recessive) PMID:7590230
- Spn27A: Spn27A<1> (maternal effect) PMID:14667416
- Spn77Ba: Spn77Ba<W7> (recessive) PMID:18854145
- spo: spo<unspecified> (recessive)
- Spt5: Spt5<N30>
- Spt6: Spt6<G0063>
- spz: spz<3R-5-23> (non-rescuable maternal effect, recessive); spz<3R-39-28> (non-rescuable maternal effect, recessive); spz<3R-8-6> (non-rescuable maternal effect, recessive); 3 more
- sqd: sqd<K12> (maternal effect) PMID:7925025
- squ: squ<HK35> (recessive, maternal effect, recessive) PMID:2492966
- sr (stripe): sr<G11> (recessive) PMID:8612588
- Src42A: Src42A<Su(Raf)1-1> (recessive) PMID:10075855; Src42A<E1> (recessive) PMID:10634792; Src42A<7-4> (recessive) PMID:10075855; 1 more
- Src64B: Src64B<Δ17> (recessive, maternal effect, recessive) PMID:9660965; Src64B<ko> (maternal effect) PMID:22132220
- sro: sro<unspecified> (recessive); sro<1> (recessive) PMID:18571877
- srp (serpent): srp<neo45> (recessive) PMID:8946251; srp<unspecified> (recessive); srp<PL00779> (recessive) PMID:12802016; 3 more
- SRPK: SRPK<PL63> (recessive) PMID:1905300; SRPK<PL63> (recessive, maternal effect, recessive) PMID:2492966
- srw (shrew): srw<B4> (recessive) PMID:1618130; srw<B5> (recessive) PMID:1618130; srw<1> (recessive)
- ssh (slingshot): ssh<01207> (recessive) PMID:9549054
- stan: stan<E59> (recessive) PMID:10490098; stan<E45> (recessive) PMID:10490098
- Stat92E: Stat92E<3R-180-15> (recessive, rescuable maternal effect); Stat92E<06346> (rescuable maternal effect) PMID:8978055; Stat92E<3R-105-5> (recessive, rescuable maternal effect); 1 more
- stau: stau<2R-224-13> (non-rescuable maternal effect, recessive); stau<unspecified> (recessive, maternal effect, recessive) PMID:2492966; stau<ry9> (recessive, maternal effect, recessive) PMID:1712672; 4 more
- stc: stc<05441> (recessive) PMID:8524296; stc<3> (recessive) PMID:8524296; stc<3> (recessive, maternal effect, recessive) PMID:9683743
- step: step<UASp.EGFP> PMID:24120639
- stf: stf<EH572> (recessive) PMID:8608920; stf<EH572>
- stg: stg<S108313b> (recessive) PMID:9409832; stg<4> (recessive) PMID:10452846; stg<4> (recessive) PMID:2702688; 21 more
- stj: stj<DD106> PMID:19820706; stj<DD131> PMID:19820706; stj<DD173> PMID:19820706; 2 more
- stmA (stambha A): stmA<7> (recessive) PMID:8150294; stmA<rev522> (recessive) PMID:9883579; stmA<rev499> (recessive) PMID:9883579; 6 more
- stnA: stnA<13-20> PMID:21029287; stnA<3> (recessive) PMID:10407025; stnA<14> (recessive) PMID:10407025; 1 more
- stnB: stnB<14> (recessive) PMID:10407025; stnB<14> PMID:21029287
- stout: stout<10> (recessive) PMID:17246118; stout<10> (recessive); stout<7> (recessive); 28 more
- stumps: stumps<09904b> (recessive) PMID:8978055
- Su(dpp)YE10: Su(dpp)YE10<YE10> (recessive) PMID:15972466
- Su(dpp)YE2: Su(dpp)YE2<YE2> (recessive) PMID:15972466
- Su(dpp)YE31: Su(dpp)YE31<YE31> (recessive) PMID:15972466
- Su(dpp)YE5: Su(dpp)YE5<YE5> (recessive) PMID:15972466
- Su(hh)III: Su(hh)III<III> (recessive) PMID:11102373
- Su(hh)IV: Su(hh)IV<IV> (recessive) PMID:11102373
- Su(ro<DOM>)1480: Su(ro<DOM>)1480<1480> (recessive) PMID:11063695; Su(ro<DOM>)1480<2104> (recessive) PMID:11063695
- Su(Sd)4a-2: Su(Sd)4a-2<4a-2> (recessive)
- Su(var)2-10: Su(var)2-10<1> (recessive) PMID:19598118; Su(var)2-10<03697> (recessive) PMID:10095110
- Su(var)205: Su(var)205<2> (recessive, maternal effect, recessive) PMID:7615663; Su(var)205<5> (recessive, maternal effect, recessive) PMID:7615663; Su(var)205<1> (recessive, maternal effect, recessive) PMID:7615663; 1 more
- Su(var)3-3 (Suppressor of variegation 3-3): Su(var)3-3<1> (recessive)
- Su(var)3-9 (Suppressor of variegation 3-9): Su(var)3-9<ptn> (dominant, maternal effect, maternal effect) PMID:11238407; Su(var)3-9<6> PMID:38099968
- Su(z)12: Su(z)12<1> (recessive)
- Su(z)2: Su(z)2<Arp2> (recessive); Su(z)2<Arp1> (recessive); Su(z)2<1> PMID:7635282
- sub: sub<1> (recessive) PMID:2492966; sub<2> (recessive) PMID:2492966
- Sumo: Sumo<k01211> (germline clone) PMID:19529778
- sun: sun<2> (maternal effect, recessive) PMID:15834145; sun<3> (maternal effect, recessive) PMID:15834145; sun<1> (maternal effect, recessive) PMID:15834145
- sv: sv<I> (recessive) PMID:11526071
- svp: svp<3>; svp<1> (recessive) PMID:8269843; svp<1> (recessive) PMID:12223408; 5 more
- Sxl: Sxl<unspecified> (recessive) PMID:17246118; Sxl<f1> PMID:6402396
- Syt1: Syt1<T7> (recessive) PMID:7971978; Syt1<T11> (recessive) PMID:7971978; Syt1<D37> (recessive) PMID:7971978; 14 more
- Syx18: Syx18<EY08095> (recessive) PMID:17267557
- Syx1A: Syx1A<L266> (rescuable maternal effect) PMID:9265652; Syx1A<294> (recessive) PMID:8978057; Syx1A<Δ229> (recessive) PMID:7546745; 11 more
- tacc: tacc<stella592> PMID:16186253
- Taldo: tal<pri-1> (recessive) PMID:17486114; tal<S18> PMID:17439302; tal<pri-2> (recessive) PMID:17486114; 3 more
- tbi: tbi<160> PMID:9718674
- Tdrd3: Tdrd3<KO1> (maternal effect, progressive) PMID:40184251
- Ten-m: Ten-m<00844> PMID:8070401; Ten-m<02017> PMID:8070401; Ten-m<00876> PMID:8070401
- TER94: TER94<03775> (recessive) PMID:11859409; TER94<k15502> (recessive) PMID:11859409
- Tet: Tet<MI04973-TG4.0> PMID:35396259
- TfIIA-S: TfIIA-S<E32> (recessive) PMID:8557194
- thi: thi<unspecified> (recessive); thi<1>
- thr: thr<BH9.6> (recessive) PMID:8270646; thr<k07336> (recessive) PMID:9927461; thr<454> (recessive); 11 more
- ths: ths<759> PMID:22609944
- Timp: Timp<UAS.cPa> PMID:21669931
- tin: tin<45> PMID:8101173; tin<EC40> (recessive) PMID:7915669; tin<346> PMID:8101173
- tkv: tkv<2L-144-39> (recessive, rescuable maternal effect); tkv<Sz-1> (semidominant, heat sensitive) PMID:8001784; tkv<8> (recessive) PMID:7720555; 11 more
- Tl: Tl<3R-209-21> (non-rescuable maternal effect, recessive); Tl<3R-39-38> (non-rescuable maternal effect, recessive); Tl<r3> (recessive, maternal effect, recessive); 13 more
- tld: tld<12> (recessive) PMID:7600963; tld<12> (heat sensitive) PMID:1618130; tld<3> (recessive) PMID:7600963; 27 more
- Tlk: Tlk<Δ40> (recessive) PMID:14561777; Tlk<Δ14> (recessive) PMID:14561777
- tll: tll<l29> (recessive) PMID:8808411; tll<1> (recessive); tll<1> (recessive) PMID:8808411; 4 more
- Tm1: Tm1<Thor-GFP> (recessive) PMID:19567471; Tm1<G5> (recessive) PMID:19567471; Tm1<S130510> (recessive) PMID:12867499
- Tm2 (Tropomyosin 2): Tm2<Δ8-261> (recessive) PMID:35579956; Tm2<L2> (recessive) PMID:8909542; Tm2<C10> (recessive) PMID:8909542; 2 more
- tmod: tmod<H7> PMID:9550717; tmod<S130910> PMID:9550717
- Toll-9: Toll-9<KO> PMID:21386906
- Tom: Tom<99> (recessive) PMID:10662650
- Top3beta: Top3β<26> (maternal effect, progressive) PMID:40184251
- tor (torso): tor<2R-70-6> (non-rescuable maternal effect, recessive); tor<2R-51-6> (non-rescuable maternal effect, recessive); tor<2R-145-24> (non-rescuable maternal effect, recessive); 13 more
- toto (toto): toto<3-50> (recessive) PMID:8725239
- trc: trc<S066917a> (recessive) PMID:9409831
- trh: trh<10512> (recessive) PMID:8978055; trh<unspecified> (recessive)
- trk: trk<6> (recessive, maternal effect, recessive) PMID:2492966; trk<4> (recessive, maternal effect, recessive) PMID:2492966; trk<5> (recessive, maternal effect, recessive) PMID:2492966; 7 more
- trn: trn<28.4> (recessive) PMID:8253267; trn<S064117> (recessive) PMID:9409832
- trol: trol<15> (maternal effect) PMID:2370008; trol<15> (non-rescuable maternal effect) PMID:17246109
- trr: trr<1> (recessive) PMID:10354481; trr<C2398A> PMID:30037897
- trx: trx<B11> PMID:7958911; trx<E3> (recessive) PMID:10224264; trx<Z44> (recessive) PMID:10224264; 12 more
- tsg: tsg<4> (recessive) PMID:2499512; tsg<XB> (recessive) PMID:28306040; tsg<3>; 4 more
- tsh: tsh<134> (recessive) PMID:28306072; tsh<82> (recessive) PMID:28306072; tsh<17> (recessive) PMID:28306072; 1 more
- Tsp: Tsp<unspecified> PMID:17482800; Tsp<8R> PMID:17314133; Tsp<Δ79> PMID:17482800; 1 more
- Tsp66E (Tetraspanin 66E): Tsp66E<1> (maternal effect) PMID:23068610; Tsp66E<2> (maternal effect) PMID:23068610
- Tsp74F: Tsp74F<1> (maternal effect) PMID:23068610
- tsu: tsu<EP567> (recessive) PMID:11691839
- ttk: ttk<osn> (recessive) PMID:7748559; ttk<S139614b> (recessive) PMID:9409832; ttk<S144802c> (recessive) PMID:9409832; 19 more
- ttv: ttv<02055> (germline clone, maternal effect, maternal effect) PMID:15056609
- tub: tub<ptubΔC205> (recessive) PMID:9405646; tub<R5.6> (maternal effect) PMID:8253071; tub<1> (recessive, maternal effect, recessive) PMID:1899484; 1 more
- tud: tud<unspecified> (partially, recessive) PMID:2492966; tud<2R-26-9> (non-rescuable maternal effect, recessive); tud<2R-415-19> (non-rescuable maternal effect, recessive); 2 more
- tum: tum<AR2> (recessive) PMID:15695356; tum<DH15> (recessive) PMID:15695356; tum<AR2> (recessive) PMID:16280552; 1 more
- tup: tup<isl-1> PMID:16259974; tup<2> PMID:16259974; tup<2L-57-40> PMID:16259974; 9 more
- tutl: tutl<ex383> PMID:19686588
- twe: twe<1> (recessive, maternal effect, recessive) PMID:2492966
- tweek (tweek): tweek<2> PMID:27287809
- twi: twi<1> (recessive) PMID:8306879; twi<1> (recessive) PMID:8345109; twi<ey53> (recessive) PMID:3106932; 6 more
- twin: twin<GS12209> (partially) PMID:17050620; twin<GS8115> (partially) PMID:17050620
- tws: tws<02414> PMID:19502489
- U2A: U2A<1> (recessive) PMID:11557816
- Ubx: Ubx<hs.PG> (heat sensitive) PMID:1970762; Ubx<Ia.hs> (heat sensitive) PMID:2105847; Ubx<IVa.hs> (heat sensitive) PMID:2105847; 7 more
- unc-104 (uncoordinated-104): unc-104<102> PMID:17643120; unc-104<170> PMID:17643120; unc-104<52> PMID:17643120; 3 more
- unc-13: unc-13<P84200> (recessive) PMID:10526334
- unch: unch<k15501> (recessive) PMID:7789767
- unk (unkempt): unk<r93b> (recessive) PMID:1339381
- unpg (unplugged): unpg<r225> (recessive) PMID:8582298; unpg<r37> (recessive) PMID:8582298; unpg<r221> (recessive) PMID:8582298; 1 more
- upd1: upd1<C43> PMID:28305337; upd1<C43> PMID:3084105; upd1<YM55> (recessive) PMID:2499512; 5 more
- Urm1: Urm1<n123> PMID:26715182
- ush (u-shaped): ush<unspecified> (recessive); ush<2> (recessive) PMID:8625823; ush<2> (recessive) PMID:8946251; 9 more
- Usp8: Usp8<KO> PMID:20495530
- VAChT: VAChT<1> (recessive) PMID:10640324
- vah: vah<1> (recessive)
- Vang: Vang<stbm-153> (partially) PMID:14562058; Vang<stbm-6> (maternal effect) PMID:14562058; Vang<stbm-15> (maternal effect) PMID:14562058; 1 more
- vari: vari<L4> PMID:18847477; vari<48EP> PMID:18847477; vari<B5> PMID:18847477; 4 more
- vas (vasa): vas<unspecified> (recessive, maternal effect, recessive) PMID:2492966; vas<PH165> (maternal effect) PMID:15280213; vas<PH165> (maternal effect) PMID:10678180
- vcg: vcg<1> (recessive)
- verm: verm<KG07819> PMID:16431371
- vg: vg<W> (recessive)
- VGAT (Vesicular GABA Transporter): Vgat<MB01219> PMID:20435823
- Vha100-1: Vha100-1<unspecified> PMID:15907473; Vha100-1<2> (germline clone) PMID:15907473
- Vha13: Vha13<EP3577> PMID:15855386
- Vha16-1: Vha16-1<P16> PMID:15855386
- Vha26: Vha26<j3E7> PMID:15855386
- Vha36-1: Vha36-1<k07207> PMID:15855386
- Vha55: Vha55<7> (recessive) PMID:17248986; Vha55<1> PMID:15855386; Vha55<12> PMID:15855386; 4 more
- VhaM9.7-b: VhaM9.7-b<EY00644> PMID:15855386
- vib: vib<EP651> PMID:16684816; vib<EP513> PMID:16684816
- vih: vih<2> (recessive, maternal effect, recessive) PMID:15458643
- vkg: veg<k07228> (recessive) PMID:7789767; veg<k03402> (recessive) PMID:7789767; veg<k01206> (recessive) PMID:7789767; 1 more
- vls: vls<unspecified> (recessive, maternal effect, recessive); vls<1> (recessive, maternal effect, recessive) PMID:2492966; vls<4> (recessive, maternal effect, recessive) PMID:2492966; 3 more
- vn: vn<M4> PMID:28305413; vn<M3> PMID:28305413; vn<M2> PMID:28305413; 3 more
- vnd (ventral nervous system defective): vnd<6> (recessive) PMID:6411520; vnd<2> (recessive) PMID:6411520; vnd<3> (recessive) PMID:7628450; 11 more
- Vps25: Vps25<5> PMID:10732682; Vps25<4> PMID:10732682; Vps25<3> PMID:10732682; 2 more
- vri: vri<k11805> (recessive, maternal effect, recessive) PMID:9258679; vri<5R8.4> (recessive, maternal effect, recessive) PMID:9258679; vri<k03801> (recessive, maternal effect, recessive) PMID:9258679; 11 more
- vtd: vtd<4> (recessive) PMID:11254125; vtd<unspecified> (recessive) PMID:18267092
- vvl: vvl<H599> (recessive) PMID:12702660; vvl<GA3> (recessive) PMID:12702660; vvl<dfr-E82> (recessive) PMID:7828848; 5 more
- wal: wal<k14036> (recessive) PMID:9927461
- wapl: wapl<3> (maternal effect, recessive) PMID:10747063; wapl<113> (maternal effect, recessive) PMID:10747063; wapl<2> (maternal effect, recessive) PMID:10747063
- WASp: WASp<3D3-035> PMID:17306790
- wb: wb<10002> (recessive) PMID:10189378; wb<09437> (recessive) PMID:10189378
- wbl: wbl<RP> (recessive, maternal effect, recessive) PMID:2492966
- wech: wech<66> (recessive) PMID:18327251
- Wee1: Wee1<ES1> (maternal effect) PMID:15589158; Wee1<DS1> (recessive, maternal effect, recessive) PMID:10790391; Wee1<ES1> (recessive) PMID:10790391
- wek: wek<2L-241-31> (non-rescuable maternal effect, recessive); wek<2L-34-30> (non-rescuable maternal effect, recessive); wek<2L-355-34> (non-rescuable maternal effect, recessive)
- wg: wg<l-17> (germline clone) PMID:12730381; wg<l-8> (recessive) PMID:9187086; wg<rO727> (recessive) PMID:8846894; 38 more
- wisp: wisp<12-3147> (recessive, maternal effect, recessive) PMID:405273; wisp<1> (recessive, maternal effect, recessive) PMID:405273; wisp<9> (recessive, maternal effect, recessive) PMID:405273; 7 more
- wls: wls<7E4> (rescuable maternal effect) PMID:17108000
- wol: wol<2> (maternal effect, recessive); wol<unspecified> (maternal effect, recessive) PMID:15166158; wol<1> (maternal effect, recessive)
- wor: wor<AB108> (recessive) PMID:2123463; wor<AS79> (recessive) PMID:2123463; wor<4> (recessive) PMID:2123463; 5 more
- WRNexo: WRNexo<Δ> PMID:24709634
- wupA: wupA<PG31> PMID:14718563; wupA<PL87> PMID:14718563; wupA<5051> (dominant) PMID:2116353; 8 more
- wus: wus<G0162> (recessive); wus<G0162> (recessive) PMID:17558392; wus<G0328>; 1 more
- X-100-6: X-100-6<X-100-6> (recessive, rescuable maternal effect); X-100-6<X-100-6> (maternal effect, recessive) PMID:15166158
- X-103-22: X-103-22<X-103-22> (recessive)
- X-115-40: X-115-40<X-115-40> (recessive) PMID:15166158; X-115-40<X-115-40> (recessive)
- X-136-10: X-136-10<X-136-10> (recessive)
- X-146-21: X-146-21<X-146-21> (maternal effect, recessive)
- X-149-3: X-149-3<X-149-3> (non-rescuable maternal effect, recessive)
- X-156-10: X-156-10<X-156-10> (recessive)
- X-157-3: X-157-3<X-157-3> (recessive)
- X-162-11: X-162-11<X-162-11> (recessive)
- X-179-36: X-179-36<X-179-36> (non-rescuable maternal effect, recessive)
- X-183-12: X-183-12<X-183-12> (recessive, rescuable maternal effect)
- X-185-37: X-185-37<X-185-37> (recessive)
- X-189-23: X-189-23<X-189-23> (recessive)
- X-195-35 (X-195-35): X-195-35<X-195-35> (recessive)
- X-200-22: X-200-22<X-200-22> (recessive)
- X-206-23: X-206-23<X-206-23> (recessive)
- X-210-22: X-210-22<X-210-22> (non-rescuable maternal effect, recessive); X-210-22<X-210-22> (recessive) PMID:15166158
- X-31-10: X-31-10<X-31-10> (neurogenic phenotype, non-rescuable maternal effect, recessive); X-31-10<X-31-10> (maternal effect, neurogenic phenotype, recessive) PMID:15166158
- X-40-2: X-40-2<X-40-2> (recessive)
- X-63-3: X-63-3<X-63-3> (maternal effect, recessive); X-63-3<X-63-3> (maternal effect, recessive) PMID:15166158
- X-72-7: X-72-7<X-72-7> (recessive)
- X-75-9: X-75-9<X-75-9> (recessive); X-75-9<X-75-9> (recessive) PMID:15166158
- X-86-9: X-86-9<X-86-9> (non-rescuable maternal effect, recessive)
- X-87-21: X-87-21<X-87-21> (recessive); X-87-21<X-87-21> (recessive) PMID:15166158
- X-97-26: X-97-26<X-97-26> (maternal effect, recessive) PMID:15166158; X-97-26<X-97-26> (maternal effect, recessive)
- Xpd: Xpd<hs.PR> (partially, heat sensitive) PMID:12853965
- yem: yem<1> (recessive, maternal effect, recessive) PMID:21080953
- yrt: yrt<unspecified> (recessive)
- zen: zen<1> (heat sensitive) PMID:6421639; zen<4> PMID:6421639; zen<5> PMID:6421639; 2 more
- zfh1: zfh1<7> (recessive) PMID:8097886; zfh1<16> (recessive) PMID:8097886; zfh1<11> (recessive) PMID:8097886; 13 more
- Zif: Zif<2L745> PMID:21074726; Zif<1L15> PMID:21074726; Zif<2L497> PMID:21074726
- zih: zih<2R-91-38> (maternal effect, recessive) PMID:15166158; zih<2R-91-38> (non-rescuable maternal effect, recessive)
- zip: zip<2> (recessive) PMID:9560399; zip<mhc-c1.3> (recessive) PMID:16917818; zip<2> (recessive) PMID:16917818; 15 more
- zld: zld<294> (germline clone) PMID:18931655
- Zw10: Zw10<4> (maternal effect) PMID:17246109; Zw10<17> (recessive) PMID:7914521; Zw10<16> (recessive) PMID:7914521; 1 more
- zwi: zwi<unspecified> (recessive)

Further genes annotated to more specific terms (123):
- tap (target of Poxn)
- Nin (Ninein)
- MED19 (Mediator complex subunit 19)
- emp (epithelial membrane protein)
- DCAF12 (DDB1 and CUL4 associated factor 12)
- CycC (Cyclin C)
- tefu (telomere fusion)
- Ca-beta (Ca2+-channel-protein-beta-subunit)
- cocoon (cocoon)
- bsd (back seat driver)
- dgt5 (dim gamma-tubulin 5)
- Prosalpha3 (Proteasome alpha3 subunit)
- Madm (MLF1-adaptor molecule)
- zda (zonda)
- Elys (elys)
- Osi7 (Osiris 7)
- ddbt (deadbeat)
- CG34115 (uncharacterized protein)
- PolQ (DNA polymerase theta)
- Ipo9 (Importin 9)
- cic::hry
- Nadk1a (NAD kinase 1a)
- cbc (crowded by cid)
- Cyp303a1 (Cytochrome P450 303a1)
- ACC (Acetyl-CoA carboxylase)
- wash (washout)
- otp (orthopedia)
- Hyls1 (Hyls1 centriolar and ciliogenesis associated)
- galla-1 (galla-1)
- Papss (PAPS synthetase)
- Arp1 (Actin-related protein 1)
- Pex5 (Peroxin 5)
- CCT3 (Chaperonin containing TCP1 subunit 3)
- Pif1 (Pif1 DNA helicase)
- CG12104 (uncharacterized protein)
- Lmpt (Limpet)
- tara (taranis)
- Shmt (Serine hydroxymethyl transferase)
- dsb (debris buster)
- bark (bark beetle)
- Su(var)2-1 (Suppressor of variegation 2-1)
- Gat (GABA transporter)
- Mkp3 (Mitogen-activated protein kinase phosphatase 3)
- Cph (Chronophage)
- AIF (Apoptosis inducing factor)
- sisRNA:4 (stable intronic sequence RNA 4)
- Orc4 (Origin recognition complex subunit 4)
- Snr1 (Snf5-related 1)
- alpha-Cat (alpha Catenin)
- DCP2 (Decapping protein 2)
- PolD3 (DNA polymerase delta subunit 3)
- Ntan1 (N-terminal amidohydrolase 1)
- rod (rough deal)
- nau (nautilus)
- Osi6 (Osiris 6)
- amrt (amaretto)
- Ptr (Patched-related)
- galla-2 (galla-2)
- Tom40 (Translocase of outer membrane 40)
- PDZ-GEF (PDZ domain-containing guanine nucleotide exchange factor)
- Iswi (Imitation SWI)
- spoon (spoonbill)
- Idh3b (Isocitrate dehydrogenase 3b)
- luna (luna)
- peo (pendolino)
- bisc (biscotti)
- Dlg5 (Discs large 5)
- Slik (Sterile20-like kinase)
- HP1e (Heterochromatin Protein 1e)
- PIG-S (Phosphatidylinositol glycan anchor biosynthesis class S)
- POSH (Plenty of SH3s)
- Dyro (Dpt-YFP repressor by overexpression)
- gfzf (GST-containing FLYWCH zinc-finger protein)
- cpa (capping protein alpha)
- Gpat4 (Glycerol-3-phosphate acyltransferase 4)
- mAcon1 (Mitochondrial aconitase 1)
- Nuak (Nuak family kinase)
- atl (atlastin)
- ttm50 (tiny tim 50)
- wrm1 (wurmchen 1)
- omd (oocyte maintenance defects)
- baf (barrier to autointegration factor)
- glob1 (globin 1)
- Slbp (Stem-loop binding protein)
- wrapper (wrapper)
- Cow (Carrier of Wingless)
- ALiX (ALG-2 interacting protein X)
- L (Lobe)
- kis (kismet)
- Rx (Retinal Homeobox)
- Lpin (Lipin)
- Marf1 (Meiosis regulator and mRNA stability factor 1)
- Spase12 (Spase 12-subunit)
- Graf (GTPase regulator associated with FAK)
- Tango1 (Transport and Golgi organization 1)
- mof (males absent on the first)
- udt (undicht)
- Vps2 (Vacuolar protein sorting 2)
- Tps1 (Trehalose-6-phosphate synthase 1)
- amx (almondex)
- dpr10 (defective proboscis extension response 10)
- Yif1 (Yip1-interacting factor 1)
- mrva (minerva)
- udd (under-developed)
- olf413 (olf413)
- CG10324 (uncharacterized protein)
- Pex19 (Peroxin 19)
- Gorab (Golgin, RAB6 interacting)
- Rab6 (Rab6)
- Uba5 (Ubiquitin-like activating enzyme 5)
- kcc (kazachoc)
- Arl2 (ADP ribosylation factor-like 2)
- CG14545 (uncharacterized protein)
- Chsy (Chondroitin sulfate synthase)
- pasi1 (pasiflora 1)
- Prp40 (pre-mRNA processing factor 40)
- LanB2 (Laminin B2)
- zfh2 (Zn finger homeodomain 2)
- Dld
- Ciao1 (Ciao1)
- GstE14 (Glutathione S transferase E14)
- Ogdh (Oxoglutarate dehydrogenase)
- ich (ichor)
